# oxidative stress resistance: abnormal (hydrogen peroxide)

Organism: Candida albicans SC5314
Source: Candida Genome Database phenotype annotations

Genes whose perturbation gives this phenotype (1):
- MCP1: null, homozygous diploid, classical genetics PMID:41606468

Parent terms: is a oxidative stress resistance: abnormal
